NCIH1944 LUNG TenPx15
Homo sapiens, Enrichr library CCLE Proteomics 2020

Set type: proteins with high abundance in a cell line or tissue by mass spectrometry
Resource: https://portals.broadinstitute.org/ccle

Genes (636):
POC1B-GALNT4, CARD14, SLC25A3, CRY1, MFF, GSR, PYROXD1, UBXN2B, FOXC2, PAPSS2, ECI1, PDE4A, ATP5F1B, MPST, ANKS4B, HSD17B2, OMA1, DERA, TMEM70, RBP4, SLC16A7, NOS1AP, BBS7, IGF1R, CD55,
MAIP1, CPLX2, VWA5B2, ABTB3, ABHD5, PITPNM2, C3, GSTA4, MTARC2, FAHD1, SPTLC3, ALOX5, UGT1A6, COX7A2, ASS1, ACSF3, RAP1B, ETFB, TESK1, COX6B1, DNAJA3, PGAM5, ZNF587B, ACAT1, MCAT,
PCCA, CHD1L, TKT, TIMM10B, RETSAT, MUC5AC, XRCC4, GLTPD2, PDZD2, KRABD3, DOCK3, CYP24A1, ATPSCKMT, GJB1, ALDH2, ATP5F1E, BCL2L14, NOXA1, COQ10B, HSPD1, RHBDD3, SRPRB, PDE4D, TDRP, SCO1,
MT-CYB, MMAA, RAB10, TFB2M, ECHDC3, CMC1, TMT1A, CREG1, MRPS27, TIMM17B, FGF2, FLVCR1, CDC42SE2, SGPP1, ATP5PB, ATP2A2, SOD2, TNFRSF10A, SOX17, FPR2, TRMT10A, PCMTD1, LPAR1, DHRSX, WT1,
ALDH9A1, MTHFS, PEX10, FGA, TOMM7, ZNF331, POLK, TNFRSF10D, OSBP2, MTHFD2, IGFBPL1, COQ3, MTRR, PBLD, TIMM21, GGT1, SSH1, DMAC2L, CCNT2, FBXL17, TXNRD1, TRIM13, C1QBP, TYSND1, C1RL,
SLC12A7, DCDC2, ETHE1, GCLM, NQO2, CNNM2, HSD17B4, SULT1C2, G6PD, AGK, XIRP2, COX7C, MAP2K6, TMLHE, ZDBF2, TIMM17A, PNKD, IDI1, NADK2, CDC6, LDHB, ADH6, NPC1, UQCC4, GALNT8,
RMDN2, TXN, GFPT2, COX5A, CYC1, CYP4F22, LETMD1, DNAJC15, PUS1, NUDT19, MTFR1, MYO1A, NUDT6, PMAIP1, ZDHHC18, ECH1, TSNARE1, GYG2, MYADM, TOM1, CLYBL, GPD1, PALMD, RAB40C, FMNL1,
SLC46A1, BET1, COX7A2L, ADAM12, AHCYL2, TC2N, CCDC51, LACTB2, MMAB, MT-ATP8, SSR4, COA6, UQCRH, PGD, MRPS2, PLAG1, AGPS, CEBPA, CPS1, CFB, DCAF10, MRPS9, DECR2, TENT5C, SH2B3,
CYP4F3, CLGN, SLC35G2, SLC7A2, PLXNB2, FDPS, RNASEL, PRDX5, SLC22A3, GPCPD1, GLCE, BCAN, RXYLT1, FOXRED2, MT-CO1, ANAPC4, REV1, BCAT2, NPC1L1, PSMB4, NFE2L3, PDHB, EYA4, PUSL1, TIE1,
IDH3B, AKR1D1, CHL1, MRPS31, STARD3NL, SDC2, SGPP2, EFNA5, KLHL8, ADGRG2, CES1, VCX3B, HSPA9, STRIP2, ACACA, SNAP25, TMEM175, ATP5F1A, AKAP7, EOMES, ABCD3, UGT2B4, ACSS3, ISCU, BAG2,
ADH1C, AKR1C1, CTH, SLC25A30, ALDH1A2, SIGLEC6, SARS2, AKR1C3, PLXNA2, COQ9, GLYCTK, SLC7A5, ATP5MG, GLRX, ATF1, OSMR, ACOT1, DOCK8, BCDIN3D, ABCB10, CLUH, METTL25, ELMO1, FKRP, SLC4A10,
ZNF841, COA3, SUPV3L1, ATP5MK, ELL2, PRDX3, MGST3, SLC35C1, FH, HPD, LETM1, ZNF598, COL26A1, FBXO4, SPINK1, ASPH, RHOF, MLLT3, SRGN, KRT8, SLC6A9, CA12, CCDC167, DECR1, SSR1,
NFE2L2, TGIF2LX, PALS2, CEP85L, UGT2B11, PTGR1, EIF4E3, SLC7A11, GLMP, ABCC2, ABCC8, ZNF544, MPDU1, TEX11, ZFPM2, BAIAP2L2, IL4R, PITRM1, SDR16C5, IDH3A, SLC30A6, SLC35E2B, MRPS12, EPHX1, PSAT1,
CFI, RAB9B, SLC23A2, CYP4F11, ZIC5, ETFRF1, CHST12, RUSC1, TSPAN4, C4A, JAGN1, CAD, METTL15, ETFDH, DNLZ, FLRT3, PEX12, PLA2G2A, TMEM176B, SPPL2A, IMPA2, NAMPT, RIOK3, CCNC, MCRIP2,
BAX, ATP5ME, MICAL2, FASTKD3, MLKL, CGA, FECH, CSGALNACT1, TATDN3, MUC5B, ELP3, HDAC4, EDAR, VPS37A, RETREG1, CARD6, PSG8, TRAP1, ZNF444, NHS, PITPNM1, MRPS5, GCSH, SCO2, CISD2,
PIEZO1, MCEE, FAM169A, ERICH5, RAB35, CRYZ, PTCD3, ABCD4, SLC25A32, AGPAT5, SEMA4G, IL37, NDUFAF5, AIFM2, ACOX3, PECR, UGDH, GULP1, BDP1, AKR1C2, CLPX, TCN2, RAB3IL1, MRPS28, PDHA1,
C5, CERS2, APBB1IP, C1S, YBEY, AMD1, ATP5PD, MGST1, PPIF, PCSK9, PDE3A, KANSL1L, OXSM, MRPS21, SLC25A52, SGMS1, TMEM177, CFH, UQCRB, IGFBP1, EHHADH, COXFA4, PDHX, LYPLAL1, UQCRQ,
IARS2, FOXP2, H6PD, HERC6, FAR1, RHOU, GPRIN3, RPP14, ALDH3A1, CEBPE, SAA1, MAP2, ATP5PF, SRXN1, RICTOR, SVEP1, ALS2, SULT1A3, VPS35L, KNDC1, PUS10, KYNU, ZNF624, PHB2, PCCB,
PDGFA, SDSL, SRP54, AKR1B1, VDAC1, TTC39A, ATG2A, PLXNA1, SQSTM1, ELANE, CDH17, ATP5PO, BSG, CS, RAB9A, SLC3A2, MRPS35, APOL1, MAPK13, FGG, SPP1, ACADM, CLK2, UQCRC2, SBSPON,
TYMP, ALDH1A1, AFG2B, KIAA0232, AGFG1, SP7, COQ8A, FADS2, MRPS34, GNAI1, TRMT44, PHB1, MYO15B, SFXN1, PTPRH, ADCK2, SCYL3, C1R, GDPD3, DCLRE1A, TPRA1, PSMB3, ZBTB41, GNPAT, CREBRF,
CHPT1, MRPS11, UGT1A3, GRM5, AKR1B10, FCHO1, PON1, HSD3B1, CNNM4, CXCL3, NADK, ODR4, SLC2A13, COQ7, MT-ATP6, CDHR5, RNF167, DALRD3, LDHD, TMEM161B, ETFA, SLC33A1, OCIAD1, SLC25A16, MAFK,
UQCRC1, MRPS14, VSIG10L, CYP51A1, PEX11A, XAGE2, BCHE, COX5B, SLC15A4, RBFA, TSFM, NNMT, KATNAL2, SHTN1, SCNN1A, DTYMK, MT-CO2, COX4I1, RIDA, ASPNAT, PTP4A1, SQOR, FA2H, TNFAIP2, AGT,
GSTA5, TRPC4AP, HHIPL2, TWNK, SLC43A1, LIF, YIF1B, PRXL2B, SDCBP, GNE, BLVRB, GOLGA3, SHMT2, UQCR10, GRPEL1, CFD, KIF21A, HLA-DMB, ACADS, MTX3, FLT1, PLCB1, NGEF, CYB5A, ABCB6,
HACD1, SCCPDH, PEX2, DOCK4, FADS1, ALDH3A2, AKR1B15, MTFMT, SESN2, EMX1, MAPK11, MOS, TXN2, GJA1, RASSF6, GGT5, RIPK2, FAM8A1, SRD5A3, CTDSP2, DESI1, MILR1, ABCC1, FTL, ANXA10,
NTPCR, ATP5MJ, MTDH, LPCAT1, COA4, RAB5IF, TMCO1, MRPS10, CDHR2, CCDC127, ZDHHC17, FGB, TTYH2, GDPD1, HSCB, GPR108, ATP5MC2, AURKAIP1, AP1B1, LGR4, ARSL, GBE1, CEBPB, HEBP1, ZNF66,
SLC25A20, BASP1, SCD, VGLL3, TMEM135, GLIS3, BBS4, ATP5F1C, DHRS13, HMOX1, SLC45A4
